# abnormal pulmonary gas exchange

Organism: Mus musculus
Source: Mouse Genome Informatics, Mammalian Phenotype annotations of single-gene genotypes

anomaly in the exchange of oxygen and carbon dioxide between the alveolar air and pulmonary capillary blood

Genes whose perturbation gives this phenotype (3):
- Ada (adenosine deaminase): Ada<tm1Mw>/Ada<tm1Mw> PMID:23855769
- Il6 (interleukin 6): Il6<tm1Kopf>/Il6<tm1Kopf> PMID:14988384
- Gja1 (gap junction protein, alpha 1): Gja1<tm1Kdr>/Gja1<tm1Kdr> PMID:7892609

Identifier: MP:0002336
Parent terms: is a abnormal respiratory transport
